katanin complex
Sus scrofa, Gene Ontology annotations

A complex possessing an activity that couples ATP hydrolysis to the severing of microtubules; usually a heterodimer comprising a catalytic subunit (often 60kDa) and a regulatory subunit (often 80 kDa).

Identifier: GO:0008352
Parent terms: is a microtubule associated complex; part of microtubule organizing center
Aspect: cellular component
Evidence codes: IBA biological aspect of ancestor; IEA electronic annotation

Genes annotated directly (4):
- KATNA1 (katanin catalytic subunit A1): part of, IEA
- KATNAL1 (katanin catalytic subunit A1 like 1): part of, IEA
- KATNB1 (katanin regulatory subunit B1): part of, IEA
- KATNBL1 (katanin regulatory subunit B1 like 1): part of, IBA
